Organism: Homo sapiens
Source: DisGeNET, all sources
Class: Finding

Score 0.1 to 0.3 (35):
- BLM (BLM RecQ like helicase)
- SERPINH1 (serpin family H member 1)
- CTNND2 (catenin delta 2)
- ERCC4 (ERCC excision repair 4, endonuclease catalytic subunit)
- FMR1 (fragile X messenger ribonucleoprotein 1)
- GHR (growth hormone receptor)
- HSPG2 (heparan sulfate proteoglycan 2)
- IGF1R (insulin like growth factor 1 receptor)
- ITPA (inosine triphosphatase)
- LMNA (lamin A/C)
- TRIM37 (tripartite motif containing 37)
- MYH7 (myosin heavy chain 7)
- ORC4 (origin recognition complex subunit 4)
- P4HB (prolyl 4-hydroxylase subunit beta)
- PCNT (pericentrin)
- POLD1 (DNA polymerase delta 1, catalytic subunit)
- RBBP8 (RB binding protein 8, endonuclease)
- TRPS1 (transcriptional repressor GATA binding 1)
- TTN (titin)
- XRCC4 (X-ray repair cross complementing 4)
- SEMA5A (semaphorin 5A)
- ADAMTSL2 (ADAMTS like 2)
- SEC24D (SEC24 homolog D, COPII component)
- MED12 (mediator complex subunit 12)
- ZMPSTE24 (zinc metallopeptidase STE24)
- SRCAP (Snf2 related CREBBP activator protein)
- MORC2 (MORC family CW-type zinc finger 2)
- POC1A (POC1 centriolar protein A)
- BSCL2 (BSCL2 lipid droplet biogenesis associated, seipin)
- SMARCAL1 (SNF2 related chromatin remodeling annealing helicase 1)
- RIN2 (Ras and Rab interactor 2)
- SELENON (selenoprotein N)
- ARID1B (AT-rich interaction domain 1B)
- FAM111A (FAM111 trypsin like peptidase A)
- PPP1R15B (protein phosphatase 1 regulatory subunit 15B)

Disease: High pitched voice
UMLS: C0241703
